Pathway: altered insulin responsive facilitative sugar transporter mediated glucose transport pathway
Species: Homo sapiens
Database: Rat Genome Database Pathway Ontology annotations
Description: An insulin responsive facilitative sugar transporter mediated glucose transport pathway that deviates from what its normal course should be. Alterations in the pathway can manifest in insulin resistance, a hallmark of type 2 diabetes.
Identifier: PW:0000692
Parent terms: is a insulin responsive facilitative sugar transporter mediated glucose transport pathway; is a altered facilitative sugar transporter mediated glucose transport pathway
Evidence codes: IMP mutant phenotype

Genes annotated directly (2):
- AKT2 (AKT serine/threonine kinase 2): IMP PMID:21979934
- TBC1D4 (TBC1 domain family member 4): IMP PMID:19470471
